GO term: serotonin receptor activity
Species: Gallus gallus
Database: Gene Ontology annotations
Description: Combining with the biogenic amine serotonin and transmitting a signal across a membrane by activating some effector activity. Serotonin (5-hydroxytryptamine) is a neurotransmitter and hormone found in vertebrates and invertebrates.
Identifier: GO:0099589
Parent terms: is a transmembrane signaling receptor activity
Child terms with annotated genes: serotonin-gated monoatomic cation channel activity (1)
Aspect: molecular function
Evidence codes: IEA electronic annotation

Genes annotated directly (1):
- HTR4 (5-hydroxytryptamine receptor 4): enables, IEA

Further genes annotated to more specific terms (1):
- HTR3A (5-hydroxytryptamine receptor 3A)
